Organism: Homo sapiens
Source: MSigDB 2026.2.Hs, GO biological process

Members (16):
ARF6, CADM1, CSMD2, DLG1, DLG2, DLG3, DLG4, GIT1, ITGB3, OPHN1, PPFIA2, PRICKLE1, RAPSN, SHANK1, SYNGAP1, TANC2

Gene list: GOBP_MAINTENANCE_OF_POSTSYNAPTIC_SPECIALIZATION_STRUCTURE
maintenance of postsynaptic specialization structure
Exact source: GO:0098880
